PNPLA3 (Homo sapiens): relations recorded in MSigDB transcription factor motif sets

PNPLA3 has its expression controlled by ATF2; ATF4; CREB1; CRX; PITX2; SP1.